ILshVL
Caenorhabditis elegans, WormBase anatomy annotations

Inner labial sheath

Identifier: WBbt:0004525
Parent terms: is a IL sheath cell; part of IL sensillum ventral left; part of anterior ganglion (ant)

Genes expressed here (3):
- ptr-10 (SSD domain-containing protein): WBPaper00031917 | enriched, WBPaper00061340
- inx-13 (Innexin): WBPaper00034741 | enriched, WBPaper00061340
- nhr-67 (Nuclear hormone receptor family member nhr-67): WBPaper00035106

Genes expressed here: enriched, WBPaper00061340 (296):
faah-4 dbd-14 T19C3.4 srg-23 cutl-21 nex-3 kri-1 ttr-26 npr-36 mnr-1 nhr-91 pugs-4 Y54G2A.11 Y110A2AL.4 ttr-18 wrk-1 ZK896.5 atf-8 fbxb-24 moc-6 fbxo-11.2 F54D12.2 gpx-5 T01C8.2 ZC449.5
C43D7.4 fem-3 F22B7.1 trpa-2 srlf-1 hhat-1 ptr-22 T23F2.3 C17G1.5 cdh-3 F26D11.1 ifb-1 F57G12.2 best-13 F20G2.3 F46G11.2 srx-74 snf-3 D2030.12 C09F5.1 C30F12.5 T04C12.11 srx-76 C49C8.8 nhr-56
gst-35 F52C9.5 nas-13 F53E4.2 M03F8.5 W07G4.8 acl-11 gmap-2 C11H1.7 lipl-6 cyld-1 T10B5.10 C09B8.8 ZK131.11 ZC449.4 gst-5 R08A2.5 cutl-28 ddo-3 sdz-6 M05B5.3 let-4 dis-3 F11E6.8 uig-1
Y57E12AR.1 fbxb-36 exc-12 lron-14 C26B9.6 clc-5 lgc-33 scly-1 F14D7.2 rdy-2 ZC412.5 pros-1 marc-4 C04A11.1 pac-1 fbxb-2 pqn-35 str-169 F35H8.2 R11G1.2 R05G6.10 T27E9.6 ttr-15 F58E6.11 F47H4.2
C08G9.2 C07A9.12 C54F6.12 mca-2 R03A10.5 F32A5.4 C06E4.2 Y54G2A.26 Y34B4A.4 col-177 lgc-27 sel-7 kcc-3 nhr-221 nlp-16 swt-2 Y38H6A.5 ugt-55 exc-1 magu-2 ZK470.14 ceh-31 ZK1128.7 Y12A6A.1 ptr-15
Y69H2.3 hsp-43 frl-1 sru-27 F13H10.6 C25E10.5 lpr-3 nhr-55 T03D8.6 C45E5.1 C49C3.15 mab-31 twk-16 madf-1 dma-1 C38C3.6 srd-54 ZK856.7 C03G6.17 ttr-43 tth-1 lpr-1 F08G12.11 M03E7.2 syx-2
lgl-1 C54G4.7 hrg-1 Y71F9AL.10 blmp-1 atgp-2 oac-46 clp-7 F33G12.6 grl-1 dhsl-4 F10E9.12 clp-10 nlp-57 dhs-3 C01F1.5 ifa-4 clc-8 lfi-1 T19D12.6 egl-38 inx-5 srx-18 nhr-183 hgap-2
T13C2.2 bug-1 ZK563.2 suox-1 che-14 F53B3.3 T02B11.6 mom-1 fln-2 ifa-1 axl-1 H05C05.4 mam-8 nhr-23 ltd-1 gmeb-3 C01C10.2 K12G11.6 nhr-61 T07F12.1 perm-5 zfh-2 spp-19 C23H3.2 F54C8.6
kup-1 K09H11.9 mfb-1 zig-8 inx-12 gst-28 Y22D7AL.6 C01B10.11 ztf-1 lact-2 dyf-4 K02G10.5 gst-21 hil-7 R09A8.5 phaf-1 ttr-51 F59B2.14 lpr-4 T23B3.2 F13E9.11 fox-1 F59F5.7 Y38A10A.11 mup-4
Y40B10A.9 R01H10.4 col-98 gcy-22 gegf-1 bed-3 W06A11.1 nhr-58 spig-1 ZC412.10 Y20F4.4 srj-38 col-9 exc-7 cepr-104.2 F44D12.6 T25B9.12 sra-32 vet-2 F09C6.11 nhr-49 K11G9.5 zmp-5 flp-15 his-48
fmo-4 BE10.4 fmo-2 clc-2 nhr-126 ttr-31 pqn-83 aff-1 ZK688.7 F26F12.3 ZC84.7 gst-10 C09F12.2 C11H1.9 flcn-1 gly-3 aqp-2 phlp-2 let-653 cutl-24 dap-1 C26B9.3 W09G12.10 txt-17 F16F9.4
Y32G9B.1 F55D12.1 obr-2 T05A7.7 C02F12.8 lpr-6 mex-3 srlf-31 hum-2 cyp-33A1 slt-1 cyp-29A2 par-3 hot-6 ZK546.2 hhat-2 magi-1 K02E10.6 sdz-33 T04C12.8 W03G11.4
